Organism: Homo sapiens
Source: Probes & Drugs

Targets (36):
- ABL1 (ABL proto-oncogene 1, non-receptor tyrosine kinase): biochemical pActivity 5.32; cellular pActivity 5.32
- AURKA (aurora kinase A): biochemical pActivity 6.8; cellular pActivity 6.8
- AURKB (aurora kinase B): biochemical pActivity 5.35
- BMX (BMX non-receptor tyrosine kinase): biochemical pActivity 5.92; cellular pActivity 5.92
- BTK (Bruton tyrosine kinase): cellular pActivity 6.45
- CDK6 (cyclin dependent kinase 6): inhibitor; biochemical pActivity 5.63
- CHUK (component of inhibitor of nuclear factor kappa B kinase complex): biochemical pActivity 4.89
- ERBB3 (erb-b2 receptor tyrosine kinase 3): inhibitor; biochemical pActivity 5.87
- FER (FER tyrosine kinase): inhibitor; biochemical pActivity 7.89; cellular pActivity 7.89
- FES (FES proto-oncogene, tyrosine kinase): biochemical pActivity 6.83; cellular pActivity 6.83
- FGFR1 (fibroblast growth factor receptor 1): biochemical pActivity 5.73; cellular pActivity 5.73
- FLT3 (fms related receptor tyrosine kinase 3): biochemical pActivity 5.54; cellular pActivity 5.54
- FLT4 (fms related receptor tyrosine kinase 4): biochemical pActivity 6.8; cellular pActivity 6.8
- FRK (fyn related Src family tyrosine kinase): inhibitor; biochemical pActivity 7.8; cellular pActivity 7.8
- FYN (FYN proto-oncogene, Src family tyrosine kinase): biochemical pActivity 5.2
- GRK2 (G protein-coupled receptor kinase 2): inhibitor; biochemical pActivity 5.69
- HCK (HCK proto-oncogene, Src family tyrosine kinase): biochemical pActivity 6.56; cellular pActivity 6.56
- IGF1R (insulin like growth factor 1 receptor): inhibitor; biochemical pActivity 7.57; cellular pActivity 7.09
- IKBKB (inhibitor of nuclear factor kappa B kinase subunit beta): biochemical pActivity 4.89
- IKBKE (inhibitor of nuclear factor kappa B kinase subunit epsilon): biochemical pActivity 5.5
- INSR (insulin receptor): inhibitor; biochemical pActivity 7.6; cellular pActivity 7.09
- INSRR (insulin receptor related receptor): biochemical pActivity 6.31; cellular pActivity 6.31
- JAK3 (Janus kinase 3): biochemical pActivity 4.89
- KDR (kinase insert domain receptor): biochemical pActivity 5.5
- LCK (LCK proto-oncogene, Src family tyrosine kinase): biochemical pActivity 5.1
- MAPK14 (mitogen-activated protein kinase 14): biochemical pActivity 4.98
- NTRK1 (neurotrophic receptor tyrosine kinase 1): biochemical pActivity 6.15; cellular pActivity 6.15
- PAK3 (p21 (RAC1) activated kinase 3): biochemical pActivity 6.99; cellular pActivity 6.99
- PASK (PAS domain containing serine/threonine kinase): biochemical pActivity 5.36
- PRKCE (protein kinase C epsilon): biochemical pActivity 5.0
- PTK2 (protein tyrosine kinase 2): biochemical pActivity 6.44; cellular pActivity 6.44
- PTK6 (protein tyrosine kinase 6): biochemical pActivity 6.45
- RIOK2 (RIO kinase 2): inhibitor; biochemical pActivity 5.65
- RPS6KA1 (ribosomal protein S6 kinase A1): biochemical pActivity 5.2
- RPS6KA4 (ribosomal protein S6 kinase A4): biochemical pActivity 5.44; cellular pActivity 5.44
- SYK (spleen associated tyrosine kinase): biochemical pActivity 5.5

Compound: GSK1904529
